MP:0002458 abnormal B cell number
Mus musculus, Enrichr library MGI Mammalian Phenotype 2017

Set type: genes associated with a phenotype

Genes (25):
- Rag2 (recombination activating gene 2)
- Vav1 (vav guanine nucleotide exchange factor 1)
- Siglec1 (sialic acid binding Ig-like lectin 1, sialoadhesin)
- B4galnt2 (beta-1,4-N-acetyl-galactosaminyl transferase 2)
- Cd79a (CD79A antigen (immunoglobulin-associated alpha))
- Nedd9 (neural precursor cell expressed, developmentally down-regulated gene 9)
- Mtss1 (MTSS I-BAR domain containing 1)
- Igk-J (immunoglobulin kappa chain, joining region)
- Arhgef6 (Rac/Cdc42 guanine nucleotide exchange factor 6)
- Ptprc (protein tyrosine phosphatase receptor type C)
- Lat (linker for activation of T cells)
- Hax1 (HCLS1 associated X-1)
- Esr1 (estrogen receptor 1 (alpha))
- Il2rg (interleukin 2 receptor, gamma chain)
- Sh3bp2 (SH3-domain binding protein 2)
- Ptpn2 (protein tyrosine phosphatase, non-receptor type 2)
- Spi1 (Spi-1 proto-oncogene)
- Ms4a1 (membrane-spanning 4-domains, subfamily A, member 1)
- Ptpn22 (protein tyrosine phosphatase, non-receptor type 22 (lymphoid))
- Tcf3 (transcription factor 3)
- Ikzf1 (IKAROS family zinc finger 1)
- Dlk1 (delta like non-canonical Notch ligand 1)
- Igkc (immunoglobulin kappa constant)
- Zfp318 (zinc finger protein 318)
- Nfatc2 (nuclear factor of activated T cells, cytoplasmic, calcineurin dependent 2)
